# AT1G77200 binding targets

Organism: Arabidopsis thaliana
Source: Plant Cistrome DAP-seq (O'Malley et al. 2016)
Assay: DAP-seq on native, methylated leaf genomic DNA
Peaks: 5667
Target rule: peak summit from 1,000 bp upstream to 200 bp downstream of the gene start

Genes with a peak near their start (2193):
3xHMG-box1, 3xHMG-box2, AACT1, AAO3, AAR3, ABA2, ABCA2, ABCA8, ABCB1, ABCB16, ABCB9, ABCD2, ABCG12, ABCG19, ABCG5, ABCI16, ABCI19, ABCI20, ABCI21, ABO5, ABR1, ACBP4, ACD1-LIKE, ACD32.1, ACHT3,
ACO1, ACR7, ACS10, ADK1, ADS2, ADT1, AFH1, AGD13, AGD8, AGF1, AGL14, AGL15, AGL30, AGL58, AGL65, AGL67, AGL71, AGL75, AGP17, AGP18, AGP6, AGT2, AHG1, AHP5, AIG2L,
AIRP1, AIRP2, AK-LYS1, AKR2, AKR4C10, AKRP, ALC, ALG12, ALMT9, AMK2, AMR1, AMSH1, AN, AP4.3A, APC4, APG8A, APK2B, APRL4, ARA-2, ARF16, ARF17, ARF18, ARGAH2, ARI8, ARIA,
ARR6, ASA2, ASHR2, AT1G01230, AT1G01305, AT1G01471, AT1G01930, AT1G01940, AT1G02070, AT1G02270, AT1G02305, AT1G02330, AT1G02370, AT1G02380, AT1G02540, AT1G02550, AT1G02710, AT1G03020, AT1G03022, AT1G03220, AT1G03260, AT1G03270, AT1G03350, AT1G03730, AT1G04200,
AT1G04430, AT1G04560, AT1G04670, AT1G04684, AT1G04910, AT1G04945, AT1G04985, AT1G05140, AT1G05380, AT1G05860, AT1G06000, AT1G06010, AT1G06148, AT1G06330, AT1G06340, AT1G06640, AT1G06650, AT1G06720, AT1G06730, AT1G06923, AT1G07030, AT1G07728, AT1G07840, AT1G07901, AT1G08005,
AT1G08870, AT1G08890, AT1G09483, AT1G09640, AT1G09730, AT1G10090, AT1G10350, AT1G10690, AT1G10747, AT1G10865, AT1G11090, AT1G11100, AT1G11110, AT1G11125, AT1G11220, AT1G11380, AT1G11550, AT1G11560, AT1G11608, AT1G11640, AT1G11785, AT1G11850, AT1G11930, AT1G12380, AT1G12411,
AT1G12440, AT1G12500, AT1G12760, AT1G13350, AT1G13370, AT1G13390, AT1G13608, AT1G13780, AT1G13820, AT1G13930, AT1G14450, AT1G14590, AT1G14670, AT1G14680, AT1G14910, AT1G15165, AT1G15170, AT1G15590, AT1G15825, AT1G15830, AT1G16022, AT1G16445, AT1G16520, AT1G16680, AT1G16705,
AT1G16800, AT1G16840, AT1G17350, AT1G17620, AT1G17630, AT1G17670, AT1G18415, AT1G18430, AT1G18440, AT1G18486, AT1G18490, AT1G18745, AT1G19110, AT1G19400, AT1G19410, AT1G19500, AT1G19530, AT1G19960, AT1G20132, AT1G20490, AT1G20530, AT1G20823, AT1G20967, AT1G20990, AT1G21010,
AT1G21060, AT1G21480, AT1G21660, AT1G21790, AT1G22065, AT1G22410, AT1G22720, AT1G22730, AT1G23074, AT1G23180, AT1G23220, AT1G23270, AT1G23300, AT1G23410, AT1G23560, AT1G24320, AT1G24600, AT1G25320, AT1G25400, AT1G26100, AT1G26200, AT1G26270, AT1G26290, AT1G26490, AT1G26500,
AT1G26590, AT1G26640, AT1G26650, AT1G27150, AT1G27170, AT1G27200, AT1G27210, AT1G27470, AT1G27480, AT1G27710, AT1G28530, AT1G28540, AT1G28570, AT1G28610, AT1G28680, AT1G28685, AT1G29030, AT1G29270, AT1G29470, AT1G29530, AT1G29540, AT1G29720, AT1G30800, AT1G31150, AT1G31240,
AT1G31410, AT1G32172, AT1G32290, AT1G32470, AT1G32928, AT1G33170, AT1G33265, AT1G33330, AT1G33415, AT1G33600, AT1G34110, AT1G36150, AT1G43666, AT1G44414, AT1G45248, AT1G45688, AT1G48325, AT1G48660, AT1G49140, AT1G49200, AT1G49250, AT1G49280, AT1G49390, AT1G49475, AT1G49650,
AT1G49750, AT1G50270, AT1G50450, AT1G50954, AT1G51090, AT1G51410, AT1G51720, AT1G52100, AT1G52270, AT1G52342, AT1G53010, AT1G53060, AT1G53200, AT1G53210, AT1G53400, AT1G53542, AT1G53760, AT1G54420, AT1G54520, AT1G54890, AT1G55040, AT1G55365, AT1G55625, AT1G55630, AT1G55820,
AT1G56423, AT1G56540, AT1G57550, AT1G58007, AT1G58037, AT1G58120, AT1G58122, AT1G58170, AT1G58235, AT1G59550, AT1G60380, AT1G60505, AT1G60525, AT1G60545, AT1G61750, AT1G62330, AT1G62333, AT1G62490, AT1G62730, AT1G63310, AT1G63340, AT1G63820, AT1G63830, AT1G64490, AT1G64500,
AT1G64610, AT1G64760, AT1G65830, AT1G66360, AT1G67280, AT1G67360, AT1G67365, AT1G67590, AT1G67820, AT1G67920, AT1G67950, AT1G68180, AT1G68250, AT1G68270, AT1G68470, AT1G68568, AT1G68570, AT1G68770, AT1G68820, AT1G69080, AT1G70150, AT1G70650, AT1G71410, AT1G71420, AT1G71430,
AT1G71490, AT1G71500, AT1G71760, AT1G71828, AT1G71850, AT1G71865, AT1G71950, AT1G72070, AT1G72110, AT1G72120, AT1G72170, AT1G73020, AT1G73750, AT1G73875, AT1G73940, AT1G74370, AT1G74410, AT1G74545, AT1G75090, AT1G75460, AT1G75670, AT1G75860, AT1G75870, AT1G76020, AT1G76050,
AT1G76185, AT1G76380, AT1G76620, AT1G76640, AT1G76728, AT1G76740, AT1G76970, AT1G77010, AT1G77250, AT1G77600, AT1G77680, AT1G77780, AT1G77830, AT1G77840, AT1G77880, AT1G78010, AT1G78040, AT1G78060, AT1G78070, AT1G78230, AT1G78280, AT1G78450, AT1G78480, AT1G78560, AT1G78620,
AT1G78760, AT1G78780, AT1G79030, AT1G79160, AT1G79170, AT1G79290, AT1G79300, AT1G79600, AT1G79620, AT1G79660, AT1G80060, AT1G80130, AT1G80230, AT1G80290, AT1G80380, AT1G80500, AT1G80580, AT1G80750, AT1G80930, AT1G80940, AT2G01023, AT2G01422, AT2G01680, AT2G01720, AT2G01990,
AT2G02780, AT2G03370, AT2G03380, AT2G04080, AT2G04090, AT2G04190, AT2G04280, AT2G05260, AT2G05500, AT2G05510, AT2G05590, AT2G05765, AT2G05812, AT2G05920, AT2G13440, AT2G13660, AT2G13960, AT2G14045, AT2G14070, AT2G14846, AT2G15345, AT2G16750, AT2G16800, AT2G17442, AT2G17845,
AT2G17930, AT2G17940, AT2G18193, AT2G19630, AT2G19780, AT2G20495, AT2G20635, AT2G20723, AT2G20780, AT2G20784, AT2G20830, AT2G20835, AT2G20940, AT2G21130, AT2G21180, AT2G21187, AT2G21300, AT2G21690, AT2G21700, AT2G22280, AT2G22340, AT2G22520, AT2G22795, AT2G22900, AT2G23118,
AT2G23120, AT2G23348, AT2G23390, AT2G23400, AT2G23672, AT2G23755, AT2G23840, AT2G24230, AT2G24410, AT2G24420, AT2G24545, AT2G24560, AT2G24615, AT2G24681, AT2G24683, AT2G24780, AT2G24945, AT2G25130, AT2G25530, AT2G25697, AT2G25735, AT2G25737, AT2G25760, AT2G26120, AT2G26692,
AT2G27310, AT2G27360, AT2G27480, AT2G27630, AT2G27790, AT2G28130, AT2G29620, AT2G29654, AT2G30680, AT2G31005, AT2G31010, AT2G31218, AT2G31220, AT2G31990, AT2G32070, AT2G32350, AT2G33051, AT2G33260, AT2G33410, AT2G33550, AT2G33690, AT2G33705, AT2G34050, AT2G34060, AT2G34290,
AT2G34300, AT2G34530, AT2G34970, AT2G35830, AT2G35859, AT2G36130, AT2G36320, AT2G36570, AT2G36571, AT2G36580, AT2G37020, AT2G37140, AT2G37200, AT2G37580, AT2G37585, AT2G37780, AT2G37810, AT2G37820, AT2G37980, AT2G38025, AT2G38030, AT2G38152, AT2G38365, AT2G38630, AT2G38730,
AT2G38870, AT2G39240, AT2G39360, AT2G39710, AT2G40116, AT2G40130, AT2G40200, AT2G40233, AT2G40270, AT2G40280, AT2G40400, AT2G40600, AT2G41178, AT2G41231, AT2G41342, AT2G41470, AT2G41600, AT2G41610, AT2G41710, AT2G41730, AT2G41760, AT2G41800, AT2G41810, AT2G41870, AT2G42170,
AT2G42240, AT2G42270, AT2G42290, AT2G42300, AT2G42320, AT2G42425, AT2G42520, AT2G42550, AT2G42920, AT2G43140, AT2G43150, AT2G43235, AT2G43440, AT2G43445, AT2G43580, AT2G43590, AT2G43850, AT2G43930, AT2G44060, AT2G44210, AT2G44340, AT2G44410, AT2G44630, AT2G44640, AT2G44830,
AT2G45161, AT2G45434, AT2G45460, AT2G45620, AT2G45700, AT2G45710, AT2G45730, AT2G45780, AT2G45820, AT2G46120, AT2G46170, AT2G46200, AT2G46290, AT2G46490, AT2G46520, AT2G46535, AT2G46915, AT2G46930, AT2G47410, AT2G47610, AT2G47710, AT2G47720, AT2G47830, AT2G47844, AT2G47850,
AT2G47970, AT3G01160, AT3G01170, AT3G01210, AT3G01325, AT3G01430, AT3G01490, AT3G01560, AT3G01572, AT3G01810, AT3G01930, AT3G02250, AT3G02270, AT3G02290, AT3G02640, AT3G02645, AT3G02740, AT3G02750, AT3G02900, AT3G03070, AT3G03240, AT3G03280, AT3G03500, AT3G03580, AT3G03852,
AT3G03890, AT3G04040, AT3G04140, AT3G04270, AT3G04780, AT3G04854, AT3G04890, AT3G05130, AT3G05170, AT3G05510, AT3G05570, AT3G05670, AT3G05905, AT3G06035, AT3G06070, AT3G06145, AT3G06150, AT3G06160, AT3G06170, AT3G06640, AT3G06770, AT3G06778, AT3G07000, AT3G07010, AT3G07025,
AT3G07200, AT3G07340, AT3G07870, AT3G07940, AT3G08810, AT3G08910, AT3G08920, AT3G09030, AT3G09190, AT3G09310, AT3G09440, AT3G09540, AT3G09550, AT3G09585, AT3G09870, AT3G09980, AT3G10439, AT3G10440, AT3G10526, AT3G10810, AT3G11280, AT3G11285, AT3G11591, AT3G12502, AT3G12950,
AT3G13140, AT3G13175, AT3G13310, AT3G13500, AT3G13594, AT3G13686, AT3G13800, AT3G13840, AT3G13910, AT3G14430, AT3G14431, AT3G14560, AT3G14820, AT3G14870, AT3G14890, AT3G15200, AT3G15240, AT3G15251, AT3G15290, AT3G15480, AT3G15520, AT3G15570, AT3G15630, AT3G15710, AT3G15940,
AT3G16010, AT3G16350, AT3G16680, AT3G16780, AT3G16850, AT3G17080, AT3G17130, AT3G17400, AT3G17430, AT3G17640, AT3G17675, AT3G17710, AT3G17712, AT3G17720, AT3G17920, AT3G18170, AT3G18230, AT3G18250, AT3G18282, AT3G18310, AT3G18362, AT3G18670, AT3G18680, AT3G18870, AT3G18880,
AT3G19340, AT3G19370, AT3G19470, AT3G19500, AT3G19520, AT3G19540, AT3G19560, AT3G19630, AT3G19920, AT3G19970, AT3G19990, AT3G20360, AT3G20390, AT3G20710, AT3G20720, AT3G20850, AT3G21460, AT3G21620, AT3G21945, AT3G21950, AT3G22057, AT3G22070, AT3G22421, AT3G22510, AT3G22980,
AT3G23090, AT3G23160, AT3G23300, AT3G23760, AT3G23770, AT3G24150, AT3G24190, AT3G24530, AT3G24710, AT3G24840, AT3G24850, AT3G25060, AT3G25210, AT3G25640, AT3G25805, AT3G25880, AT3G26080, AT3G26130, AT3G26235, AT3G26470, AT3G26590, AT3G26700, AT3G26930, AT3G26950, AT3G27025,
AT3G27120, AT3G28223, AT3G28230, AT3G28330, AT3G28590, AT3G28980, AT3G29240, AT3G30460, AT3G30841, AT3G41761, AT3G42148, AT3G42150, AT3G43220, AT3G44140, AT3G44798, AT3G44800, AT3G44840, AT3G44950, AT3G44970, AT3G45443, AT3G45770, AT3G45965, AT3G47540, AT3G47800, AT3G48460,
AT3G48550, AT3G48600, AT3G49230, AT3G49925, AT3G49970, AT3G50650, AT3G50651, AT3G50682, AT3G50845, AT3G50850, AT3G50860, AT3G50925, AT3G51180, AT3G51220, AT3G51390, AT3G51500, AT3G51510, AT3G51750, AT3G52105, AT3G52285, AT3G52470, AT3G52480, AT3G52680, AT3G53065, AT3G53140,
AT3G53400, AT3G53402, AT3G53600, AT3G53820, AT3G53830, AT3G53990, AT3G54910, AT3G54940, AT3G55290, AT3G55350, AT3G55420, AT3G55680, AT3G55690, AT3G55760, AT3G55840, AT3G55920, AT3G55930, AT3G55940, AT3G56120, AT3G56260, AT3G56270, AT3G56590, AT3G56740, AT3G57470, AT3G57480,
AT3G57540, AT3G57570, AT3G57780, AT3G58360, AT3G58795, AT3G58820, AT3G59052, AT3G60300, AT3G60380, AT3G60410, AT3G60750, AT3G60760, AT3G60897, AT3G61010, AT3G61200, AT3G61260, AT3G61310, AT3G61320, AT3G61420, AT3G61540, AT3G61560, AT3G61720, AT3G61750, AT3G61755, AT3G61826,
AT3G61827, AT3G61829, AT3G62620, AT3G62810, AT4G00160, AT4G00467, AT4G00670, AT4G01200, AT4G01270, AT4G01400, AT4G01410, AT4G02040, AT4G02420, AT4G02540, AT4G03460, AT4G03480, AT4G03610, AT4G04680, AT4G04760, AT4G06534, AT4G06744, AT4G07950, AT4G07965, AT4G08330, AT4G08555,
AT4G08867, AT4G09150, AT4G09340, AT4G09560, AT4G09580, AT4G10030, AT4G10112, AT4G10130, AT4G10140, AT4G10190, AT4G10270, AT4G10330, AT4G10740, AT4G10940, AT4G11040, AT4G11270, AT4G11440, AT4G11845, AT4G11870, AT4G11876, AT4G12240, AT4G12290, AT4G12650, AT4G12680, AT4G12731,
AT4G12735, AT4G12890, AT4G13070, AT4G13110, AT4G13130, AT4G13220, AT4G13590, AT4G13615, AT4G13990, AT4G14090, AT4G14096, AT4G14290, AT4G14300, AT4G14310, AT4G14315, AT4G14320, AT4G14330, AT4G14360, AT4G14490, AT4G14500, AT4G14530, AT4G14620, AT4G14622, AT4G15475, AT4G15765,
AT4G15770, AT4G16190, AT4G16490, AT4G16500, AT4G16510, AT4G16970, AT4G16980, AT4G17100, AT4G17180, AT4G17260, AT4G17453, AT4G17540, AT4G17718, AT4G17760, AT4G18030, AT4G18300, AT4G18520, AT4G18530, AT4G18680, AT4G19410, AT4G19610, AT4G19670, AT4G20030, AT4G20210, AT4G20220,
AT4G20840, AT4G21520, AT4G21580, AT4G21740, AT4G21890, AT4G21926, AT4G22165, AT4G22265, AT4G22290, AT4G22350, AT4G22360, AT4G22380, AT4G23030, AT4G23520, AT4G23760, AT4G24160, AT4G24170, AT4G24231, AT4G24790, AT4G24820, AT4G25550, AT4G25660, AT4G26480, AT4G26940, AT4G27510,
AT4G27560, AT4G27585, AT4G27720, AT4G27880, AT4G28550, AT4G28920, AT4G28930, AT4G29310, AT4G29390, AT4G29400, AT4G29440, AT4G29630, AT4G29690, AT4G30097, AT4G30100, AT4G30240, AT4G30780, AT4G30830, AT4G31030, AT4G31441, AT4G31570, AT4G31760, AT4G31830, AT4G31875, AT4G32190,
AT4G33060, AT4G33370, AT4G33380, AT4G33905, AT4G33930, AT4G33940, AT4G33945, AT4G33960, AT4G34090, AT4G34265, AT4G34272, AT4G34412, AT4G34415, AT4G34480, AT4G34960, AT4G35025, AT4G35030, AT4G35820, AT4G35910, AT4G36010, AT4G36090, AT4G36245, AT4G36510, AT4G36660, AT4G36840,
AT4G37445, AT4G37550, AT4G37660, AT4G38030, AT4G38090, AT4G38092, AT4G38260, AT4G38401, AT4G38405, AT4G38410, AT4G38560, AT4G38760, AT4G38810, AT4G38940, AT4G39040, AT4G39170, AT4G39810, AT4G39838, AT5G01595, AT5G01670, AT5G01740, AT5G01780, AT5G01790, AT5G01881, AT5G01970,
AT5G02021, AT5G02450, AT5G02540, AT5G02615, AT5G02870, AT5G02960, AT5G03030, AT5G03660, AT5G03810, AT5G04160, AT5G04170, AT5G04420, AT5G04670, AT5G05180, AT5G05190, AT5G05300, AT5G05310, AT5G05330, AT5G05550, AT5G05750, AT5G05790, AT5G06165, AT5G06440, AT5G06700, AT5G06750,
AT5G06755, AT5G07030, AT5G07135, AT5G07140, AT5G07570, AT5G07770, AT5G07960, AT5G08090, AT5G08200, AT5G08315, AT5G08320, AT5G08360, AT5G08390, AT5G09540, AT5G09975, AT5G09976, AT5G10110, AT5G10130, AT5G10700, AT5G10710, AT5G10820, AT5G10900, AT5G10910, AT5G10946, AT5G11225,
AT5G11230, AT5G11416, AT5G11570, AT5G11580, AT5G11900, AT5G12270, AT5G12930, AT5G13030, AT5G13200, AT5G13210, AT5G13260, AT5G13340, AT5G13350, AT5G13810, AT5G13830, AT5G14011, AT5G14050, AT5G14240, AT5G14360, AT5G14370, AT5G14540, AT5G14580, AT5G14790, AT5G15040, AT5G15060,
AT5G15070, AT5G15140, AT5G15581, AT5G15740, AT5G15750, AT5G15820, AT5G15910, AT5G16010, AT5G16160, AT5G16210, AT5G16280, AT5G16550, AT5G17040, AT5G17460, AT5G17540, AT5G17570, AT5G17830, AT5G18220, AT5G18260, AT5G18360, AT5G18525, AT5G18540, AT5G18700, AT5G18850, AT5G19025,
AT5G19100, AT5G19840, AT5G20160, AT5G20225, AT5G20580, AT5G20890, AT5G20950, AT5G21020, AT5G21100, AT5G21940, AT5G22070, AT5G22090, AT5G22100, AT5G22490, AT5G22820, AT5G22875, AT5G23360, AT5G23430, AT5G23920, AT5G23950, AT5G24000, AT5G24010, AT5G24200, AT5G24340, AT5G24990,
AT5G25360, AT5G26260, AT5G26740, AT5G27370, AT5G27460, AT5G27470, AT5G27870, AT5G27980, AT5G28442, AT5G33280, AT5G35160, AT5G35460, AT5G35870, AT5G35960, AT5G36160, AT5G37470, AT5G37480, AT5G37540, AT5G37550, AT5G38240, AT5G38314, AT5G38340, AT5G38720, AT5G38730, AT5G39090,
AT5G39365, AT5G39370, AT5G39410, AT5G39730, AT5G39940, AT5G40310, AT5G40540, AT5G40620, AT5G40690, AT5G40790, AT5G41180, AT5G41265, AT5G41450, AT5G41460, AT5G41470, AT5G41500, AT5G41580, AT5G41620, AT5G41850, AT5G41950, AT5G42060, AT5G42570, AT5G42850, AT5G42895, AT5G43410,
AT5G43420, AT5G43520, AT5G43680, AT5G44320, AT5G44330, AT5G44565, AT5G44820, AT5G45280, AT5G45430, AT5G45730, AT5G46600, AT5G46874, AT5G47290, AT5G47300, AT5G47380, AT5G47550, AT5G47570, AT5G48020, AT5G48750, AT5G49110, AT5G49138, AT5G49280, AT5G49320, AT5G49370, AT5G49525,
AT5G49530, AT5G49610, AT5G50020, AT5G50040, AT5G51420, AT5G51490, AT5G51900, AT5G52420, AT5G52550, AT5G52552, AT5G53080, AT5G53260, AT5G53270, AT5G54720, AT5G54850, AT5G54855, AT5G54970, AT5G55330, AT5G55400, AT5G55410, AT5G55505, AT5G55508, AT5G55855, AT5G56140, AT5G56940,
AT5G57300, AT5G57310, AT5G57460, AT5G58000, AT5G58005, AT5G58100, AT5G58480, AT5G58490, AT5G58530, AT5G58740, AT5G58750, AT5G59020, AT5G59130, AT5G59240, AT5G59305, AT5G59450, AT5G59760, AT5G59945, AT5G59950, AT5G60460, AT5G60990, AT5G61050, AT5G61290, AT5G61330, AT5G61400,
AT5G61412, AT5G61710, AT5G61890, AT5G61990, AT5G62330, AT5G62340, AT5G62510, AT5G62660, AT5G62930, AT5G63100, AT5G63130, AT5G63170, AT5G63370, AT5G63380, AT5G63410, AT5G63690, AT5G63830, AT5G64230, AT5G64320, AT5G64480, AT5G65480, AT5G65620, AT5G65650, AT5G65860, AT5G65990,
AT5G66053, AT5G66060, AT5G66420, AT5G66810, AT5G66840, AT5G67610, ATB' GAMMA, ATCHR12, ATCSA-1, ATECP31, ATG18C, ATG8C, ATG8E, ATGLR1.2, ATGP4, ATGRIP, ATHXK4, ATK1, ATK2, ATK3, ATMAP4K ALPHA1, ATP3, ATRER1C1, ATS9, ATVPS33,
ATX1, ATXR6, AUG2, AUL1, AXS2, B73, BAM6, BARD1, BBX21, BCA5, BETA-VPE, BGAL3, BGLU1, BGLU10, BGLU15, BGLU17, BGLU3, BGLU8, BGLU9, bHLH093, BLH4, BPM1, BPM4, BSK10, BSK7,
BSK9, BT3, BTI3, BUBR1, bZIP5, BZO1, BZO2H1, C4H, CAC1, CAC2, CAC3, CAK1AT, CAK4, CAM4, CAM5, CAT4, CAT5, CB5-A, CCD7, CcdA, CCP1, CCP2, CCR1, CDC48C, CDI,
CDT1, CEL5, CEN2, CER9, CESA1, CESA2, CESA5, CEV1, CGR3, ChiC, CHR1, CHX25, CINV1, CIP7, CK1, ckl4, CKS, CLC-D, CLE13, CLE14, CLE16, CLE41, CLE43, CLPC1, CLPS3,
CNGC15, CNI1, COB, COL3, COP13, COQ3, COR15A, COR413-PM1, COR47, COX17, COX6B, CPK15, CPK32, CPK4, Cpn60alpha2, CPR1, CPSF30, CPSF73-II, cPT4, CRD1, CRF3, CRK32, CRK42, CRT1b, CSI1,
CSN5B, CUC1, CXIP1, CYCD3;1, CYCD7;1, cycp3;1, CYP705A18, CYP706A1, CYP708A3, CYP709B2, CYP71A19, CYP71B10, CYP72A7, CYP76C2, CYP77B1, CYP81F2, CYP86A8, CYP96A5, CYSB, DDB2, DEAR2, DEAR3, DGK1, DGK7, DGR2,
DGS1, DIC3, DOF2, DOF6, DPA4, DPBF2, DRB4, DRH1, DRT102, ECR1, ECT6, EDA11, EDA3, EDA30, EDM2, EGY2, EHD1, ELC, ELO3, emb1129, emb1473, emb1644, emb1692, EMB175, EMB1789,
EMB1895, EMB1968, EMB2219, emb2444, EMB2730, emb2742, EMB2771, EMB3135, EMB93, EML3, ENODL14, ENODL19, ERD1, ERD10, ERD3, ERD7, ERF11, ERF9, ERG28, ESE2, ETP1, EXL4, EXLA2, EXLA3, EXO70H3,
EXPA12, EXPB1, EXPB3, EYE, FAD6, FATB, FBA8, FBH2, FBP7, FBW2, FDM3, FEI1, Fh5, FIO1, FIP2, FLA13, FLA15, FLA16, FLA17, FLS3, FPF1, FRI, FRS6, FRS9, FU,
FUT8, G6PD5, GalAK, GALS1, GATA11, GATA16, GATA6, GATA7, GATL2, GATL3, GAUT1, GAUT13, GAUT14, GAUT15, GAUT9, GCL1, GDI, GDPD4, GDU6, GH3.1, GH9A1, GH9B1, GH9B18, GH9B5, GH9B7,
GH9B8, GH9C3, GIK, GILP, GIP1, GLC, GLCAK, GlcNAc1pUT1, GlcNAc1pUT2, GLE1, GLP9, GLX1, GLX2-1, GLX2-5, GLY3, GolS1, GolS3, GONST2, GOS12, GRP20, GRP9, GSA1, GSL04, GSTF10, GSTT2,
GSTU20, GSTU23, GSTU6, GT18, GTB1, GTE7, GulLO1, GUS2, HAI3, HAL3A, HAT14, HBP5, HCA2, HCF107, HCF152, HFR1, HK3, HKL3, HMT-1, HOL2, Hop2, HPR3, HSF1, HSFA3, HSFB2A,
HTA12, HTB2, HVA22A, HVA22D, HVA22E, IAA5, ICK1, IDH-IV, IGPD, ILP1, INH3, iqd2, IQD20, IQD23, IQD3, IRT2, JAZ3, KDTA, KEA1, KEA2, KEA4, KIN1, KIN2, KNAT5, KT1,
LACS9, LARP6a, LAS1, LBA1, LBD11, LBD42, LBD9, LCR31, LCR58, LCR68, LCR69, LCR9, LDL1, LEA14, LEA18, LEA4-5, LGT9, LHCB6, LHT2, LOG9, LOH1, LOX5, LPP3, LRS1, LSH2,
LST8-1, LTI30, LTI78, LTP2, LUP1, LYK4, MAGO, MAK10, MAPKKK14, MAPKKK18, MAPR2, MCCA, MCM10, MCM2, MCM4, MCM9, MCT2, MEE25, MEE26, MEE27, MEE31, MEF20, MEI1, MEK1, MENG,
MES10, MES3, MES4, MES6, MES9, MFP1, MGP4, MGT4, MGT7, MHX, MIR156d, MIR157c, MIR168b, MIR172b, MIR390a, MIR398a, MIR777, MLP328, MORF1, MORF3, MORF6, MPK12, MPK19, MPK20, MPK4,
MRH2, MRLK, MRPL11, MSR1, MSR2, MTHFR1, MTHFR2, MTM1, MTO1, MTO3, MUR3, MYB25, MYB3R-3, MYB3R-5, MYB46, MYB65, MYB80, MYB99, MYC2, NAC027, NAC048, NAC050, NAC058, NAC067, NAC069,
NAC075, NAC089, NAC13, NAGS1, NAKR2, NAP57, NATA1, NCED6, NCRK, NDF5, NDL2, NDL3, NDP1, NEK1, NEK3, NEK6, Nek7, NET1B, NF-YA10, NF-YB11, NF-YB2, NF-YB3, NF-YC1, NFU1, NFU4,
NG1, NIMIN-2, NIMIN1, NKS1, NP2, NP3, NPX1, NRAMP2, NRP1, NRS/ER, NTMC2T5.1, NUDX1, NUDX19, NUDX26, OEP16-1, OEP7, OFP4, OMT1, OPR1, OPT4, OPT8, OTLD1, OVA5, P1R3, P58IPK,
P5CS2, PAB6, PAD2, PAD3, PAG1, PAI2, PANK2, PAO3, PAO5, PAP21, PAP25, PAP8, PAP9, PAPS3, PAT2, PBC2, PDC3, PDE338, PDF1.5, PDIL1-5, PDV1, PELPK2, PERK10, PERK15, PERK4,
PERK7, PEX11D, PEX12, PEX13, PEX6, PFI, PFK2, PFK7, PGIP1, PGL34, PGPS2, PH1, PHB4, PHOT2, Phox1, PHS1, PHT1;7, PHT1;8, PHT3;1, PI-4KBETA2, PI4K GAMMA 1, PIA1, PIL6, PIN5, PIP1;4,
PLA-I{beta]2, PLA2-BETA, PLP3a, PLP3b, PME3, PME38, PMEPCRF, PMM, PMP, PMT6, PMZ, PnsB2, POLA3, POM1, PORB, PP2-B11, PP2C5, PP2CG1, PPa4, PPC4, PPH, PPT2, PRA1.B1, PRA1.B2, PRA1.B4,
PRA1.B6, PRA1.E, PRA1.G1, PRA8, PREP2, PRF5, PRHA, PRK5, PRN, PSBO1, PSBQA, PTAC3, PTAC5, PTP1, PTR1, PUB18, PUB19, PUB22, PUB43, PUB45, PUP14, PUX3, PYL12, PYL7, QUA1,
QUA3, QUL1, RAB18, RAB1C, RABH1a, RABH1d, RACK1C_AT, RAD23A, RAD23B, RAD4, RAD52-2, RAD9, RALFL24, RAP2.1, RAP2.10, RAP2.6, RAP2.9, RARE1, RAS1, RBL3, RBL6, RCAR1, RCI3, RD2, RDUF2,
RECQ4A, RECQL2, RFC3, RHA1, RHA3B, RHD1, RHM1, RHON1, RHS12, RIBA2, RIC2, RIC3, RIN3, RIP4, RKL1, RKP, RLK, RLK902, RLP26, RLP32, RLP33, RNS1, ROC3, ROC5, ROF1,
ROL5, ROPGEF11, ROS3, RPE, RSW3, RSZ22, RTFL4, RTNLB13, RWA2, S1P, SAP7, SAR1, SAUR27, SAUR28, SBP3, SCAMP2, SCL28, SCP2, scpl48, scpl50, SCRL23, SD1-29, SDG20, SEC15A, SEN2,
SEP4, SERAT1;1, SERPIN1, SETH6, SFR2, SGT, SGT1A, SGT1B, SHM4, SHN2, SHY2, SIEL, SIP1, SIS, sks15, sks17, sks3, sks5, SKS6, SKU5, SLK1, SLOMO, SLT1, SMP1, SNRK2.1,
SNRK2.3, SNRK2.5, SOL1, SPA2, SPL1, SPL12, SPPL5, SPS2F, SR34b, SRF8, SRO5, SRPK4, SRS7, ST2A, STOMAGEN, STP4, STP6, STR16, STV1, STY1, SUN1, SUN2, SUS2, SUT2, SUVR4,
SVL4, SVR1, SYP111, SYP21, SYP32, SYTA, TAF11b, TAF12, TAF13, TAF2, TAP38, TAS3b, TBL16, TBL19, TBL2, TBL23, TBL24, TBL25, TBL28, TBL41, TCP11, TCP17, TCP20, TET3, TEX1,
TGA1, TGA3, TH9, THH1, THIC, THO5, TIC, Tic20-I, Tic20-II, TIC55-II, TIFY7, TIM50, TLP-3, TLP2, TMT2, TMT3, TOM2A, TOM3, TOM6, TOP3A, TOR, TPPI, TPR3, TRFL5, TRM15,
TRM4, TRM5, TRP1, TRX5, TRXF1, TRZ1, TTG2, TTN1, U2.2, U2AF35B, UBC12, UBC13, UBC4, UBL5, UBP13, UBP1A, UBP25, UBP6, UBP7, UBQ1, UCC3, UDG4, UGT71B6, UGT72B3, UGT78D3,
UGT85A4, UGT85A5, UGT89B1, UMAMIT16-psi, UMAMIT26, UMAMIT44, UNE9, UPL2, URO, USP, UTR1, UVI4, VAB1, VDAC5, VFB1, VIP2, VPS35C, VPS46.2, WAG1, WAG2, WCRKC1, WDR55, WEB1, WIH1, WIN1,
WIP3, WRKY15, WRKY8, WVD2, XBAT33, XIB, XRCC3, XT2, XTH20, XTH31, XTH6, XTH8, XXT5, YUC7, ZCF61, ZF14, ZFP8, ZWI

Family: AP2EREBP
Product: Integrase-type DNA-binding superfamily protein
GEO sample: GSM1925025
